Organism: Mus musculus
Source: miEAA, NPInter precursor

microRNAs (3):
- mmu-mir-132
- mmu-mir-212
- mmu-mir-494

microRNA set: NONMMUG030155
